Organism: Homo sapiens
Source: Enrichr library Orphanet Augmented 2021
Set type: genes associated with a disease
Resource: http://www.orphadata.org/

Genes (101):
AADAT, ADCY1, AGT, ANK2, ARNT2, ATRNL1, BAAT, BAMBI, BCHE, BIRC7, C10orf90, C2orf72, CADM4, CADPS, CBX3P7, CDH19, CITED1, CPN1, CRTAC1, CYP39A1, DAAM2, DCT, DIP2C, DIPK1C, DUSP15,
EDNRB, ELOVL2, EN2, EPHA3, EPHA5, ETV1, EXTL1, FAM222A, FRG2DP, GJB1, GPR143, GPR158, GREB1, GYG2, H1-9P, HSPA12A, IGSF11, IRX6, LGI3, LZTS1, MAPK4, MAT1A, MCF2L, MDGA2, MLANA,
NEDD4L, NKAIN4, NLGN1, NRG3, OCA2, PABPC5, PAX3, PCDHB15, PCDHB5, PDZRN3, PI15, PLA1A, PLEKHH1, PLP1, PLPPR1, PMEL, PPARGC1A, PPFIA2, PRKD1, RELN, RLBP1, ROPN1, ROPN1B, RXRG, SGCD,
SHROOM2, SLC24A5, SLC25A27, SLC45A2, SLC6A17, SORBS2, SORCS1, SOX10, SOX5, SOX6, STK32A, STXBP1, SYT14P1, TMEM98, TNFRSF19, TRIM51, TRIM51CP, TRIM63, TRIM67, TRPM1, TTC23L, TTR, TYR, TYRP1, USH2A,
ZYG11AP1

Set: Oculocutaneous albinism type 4 ORPHA:79435
